GO term: phosphopyruvate hydratase activity
Species: Gallus gallus
Database: Gene Ontology annotations
Description: Catalysis of the reaction: 2-phospho-D-glycerate = phosphoenolpyruvate + H2O.
Identifier: GO:0004634
Synonyms: 2-phospho-D-glycerate-hydrolase activity
Parent terms: is a hydro-lyase activity
Aspect: molecular function
Evidence codes: IBA biological aspect of ancestor; IEA electronic annotation; ISS sequence or structural similarity

Genes annotated directly (4):
- ENO1 (enolase 1, (alpha)): enables, IEA; IBA; ISS
- ENO2 (enolase 2): enables, IEA; IBA; ISS
- ENO3 (enolase 3 (beta, muscle)): enables, IEA; ISS; IBA
- ENO4 (enolase family member 4): enables, IEA; IBA
